Organism: Homo sapiens
Source: Harmonizome dataset GO Cellular Component Annotations 2023
Set type: cellular component
Association: gene-cellular component associations from curated gene annotations
Measurement: association by literature curation

Genes (8):
ATP2B2, DAGLA, GPER1, GRIA1, SHISA6, SHISA7, SHISA8, SHISA9

Set: dendritic spine membrane
The portion of the plasma membrane surrounding a dendritic spine. (Gene Ontology, GO_0032591)
Link: http://amigo.geneontology.org/amigo/term/GO:0032591
